Gene set: RABGAP1L-IT1
Species: Homo sapiens
Database: Enrichr library lncHUB lncRNA Co-Expression
Set type: genes whose expression correlates most with the named gene across public RNA-seq samples
Resource: https://amp.pharm.mssm.edu/lnchub/

Genes (100):
TAS2R30 HELZ DCLRE1C ATXN3 ARL17B RO60 TSSK4 ATRX ABHD18 OCLM NFAT5 RBM25 GCNT7 SFT2D2 PHIP ZNF292 CD160 N4BP2L2 SLC30A7 ZNF562 TYW5 SMG1 GPR18 TNRC6B TAS2R46
USP45 PUS7L ARL17A TAS2R20 POU2F1 ANKAR ZNF852 SPDYE16 GPR52 UBN2 SPDYE9 SUMO4 TAS2R4 ADAM20 BRWD1 ZNF451 BTBD18 SPDYE2 TAS2R31 SLC60A2 SPDYE2B BIRC6 TAS2R50 C11orf65 ZNF518A
RPA4 ZBTB37 PHC3 RBM15 ZNF460 TET2 ANKRD61 NEBL RABGAP1L RBM26 SPDYE5 FSIP2 TMPPE AGO3 SHPRH INO80D ANKRD36 ZNF207 VPS13C NKTR TAS2R13 GDAP2 POU5F2 SPDYE6 SREK1
REL ATAD5 ARID1B LCOR ZNF891 ATAD2B USP34 SPDYE1 MYSM1 ZNF808 BDP1 ANKRD36B EBLN2 ANKRD12 HYCC2 TAS2R19 C6orf163 ZNF506 SMCHD1 RC3H1 HELB NUTM2G MAP3K2 ZNF66 BAZ2B
